microRNA set: TNKS2
Species: Homo sapiens
Database: miEAA, miRTarBase mature

microRNAs (41):
hsa-miR-4796-3p, hsa-miR-376a-3p, hsa-miR-302b-3p, hsa-miR-141-3p, hsa-miR-4642, hsa-miR-31-3p, hsa-miR-20a-5p, hsa-miR-490-3p, hsa-miR-373-3p, hsa-miR-93-5p, hsa-miR-200a-3p, hsa-miR-520c-3p, hsa-miR-6793-3p, hsa-miR-454-5p, hsa-miR-519d-3p, hsa-miR-302c-3p, hsa-miR-335-5p, hsa-miR-520e-3p, hsa-miR-106a-5p, hsa-miR-30e-5p, hsa-miR-6771-3p, hsa-miR-17-5p, hsa-miR-302d-3p, hsa-miR-372-3p, hsa-miR-512-3p,
hsa-miR-221-3p, hsa-miR-3609, hsa-miR-20b-5p, hsa-miR-302e, hsa-miR-520d-3p, hsa-miR-548as-3p, hsa-miR-526b-3p, hsa-miR-302a-3p, hsa-miR-541-5p, hsa-miR-1-3p, hsa-miR-548ah-5p, hsa-miR-520b-3p, hsa-miR-570-3p, hsa-miR-106b-5p, hsa-miR-520a-3p, hsa-miR-6887-3p
